Gene set: GOBP_POSITIVE_REGULATION_OF_TERMINATION_OF_DNA_TEMPLATED_TRANSCRIPTION
Species: Homo sapiens
Database: MSigDB 2026.2.Hs, GO biological process
Description: positive regulation of termination of DNA-templated transcription
Exact source: GO:0060566

Members (5):
- PPP1CA (protein phosphatase 1 catalytic subunit alpha)
- PPP1R10 (protein phosphatase 1 regulatory subunit 10)
- PRR3 (proline rich 3)
- SETX (senataxin)
- WNK1 (WNK lysine deficient protein kinase 1)
